microRNA set: epithelial cell fate commitment (GO:0072148)
Species: Mus musculus
Database: miEAA, GO Annotations indirect mature

microRNAs (9):
mmu-miR-139-5p, mmu-miR-146a-3p, mmu-miR-34c-5p, mmu-miR-34a-3p, mmu-miR-1a-3p, mmu-miR-146b-5p, mmu-miR-146a-5p, mmu-miR-34a-5p, mmu-miR-380-3p
